microRNA set: TCF3
Species: Homo sapiens
Database: miEAA, NPInter mature

microRNAs (15):
hsa-miR-103a-2-5p, hsa-miR-1249-3p, hsa-miR-1271-3p, hsa-miR-15b-5p, hsa-miR-16-1-3p, hsa-miR-195-3p, hsa-miR-342-3p, hsa-miR-370-3p, hsa-miR-424-5p, hsa-miR-490-3p, hsa-miR-491-3p, hsa-miR-497-3p, hsa-miR-503-3p, hsa-miR-615-3p, hsa-miR-6893-3p
